Set: Carcinoma Of Extrahepatic Bile Duct
Species: Homo sapiens
Database: Harmonizome dataset DisGeNET Gene-Disease Associations
Link: https://www.disgenet.org/browser/0/1/0/C0238019
Set type: disease
Association: gene-disease associations curated from genetic association studies
Measurement: genetic association by data aggregation from genome-wide association and other genetic association studies

Genes (35):
- AKT1 (AKT serine/threonine kinase 1)
- ALB (albumin)
- APC (APC regulator of Wnt signaling pathway)
- ARHGAP24 (Rho GTPase activating protein 24)
- CCND1 (cyclin D1)
- CD163 (CD163 molecule)
- CD274 (CD274 molecule)
- CDKN1B (cyclin dependent kinase inhibitor 1B)
- CIB1 (calcium and integrin binding 1)
- ERCC1 (ERCC excision repair 1, endonuclease non-catalytic subunit)
- F2RL1 (F2R like trypsin receptor 1)
- HK2 (hexokinase 2)
- HLA-DOA (major histocompatibility complex, class II, DO alpha)
- MGMT (O-6-methylguanine-DNA methyltransferase)
- MIB1 (MIB E3 ubiquitin protein ligase 1)
- MKI67 (marker of proliferation Ki-67)
- MLH1 (mutL homolog 1)
- MMP9 (matrix metallopeptidase 9)
- MSH2 (mutS homolog 2)
- MSLN (mesothelin)
- MUC1 (mucin 1, cell surface associated)
- MUC2 (mucin 2, oligomeric mucus/gel-forming)
- MUC4 (mucin 4, cell surface associated)
- NHERF1 (NHERF family PDZ scaffold protein 1)
- PDGFD (platelet derived growth factor D)
- PIK3CA (phosphatidylinositol-4,5-bisphosphate 3-kinase catalytic subunit alpha)
- PROM1 (prominin 1)
- PTEN (phosphatase and tensin homolog)
- PTGS2 (prostaglandin-endoperoxide synthase 2)
- SMAD4 (SMAD family member 4)
- SOX9 (SRY-box transcription factor 9)
- ST14 (ST14 transmembrane serine protease matriptase)
- TGFB1 (transforming growth factor beta 1)
- TP53 (tumor protein p53)
- TP73 (tumor protein p73)
